Lytechinus variegatus: curated Gene Ontology annotations
Source: UniProt-GOA
Evidence codes: IDA direct assay; ISS sequence or structural similarity

cytoplasm (cellular component, GO:0005737)
- P15262 (Development-specific protein LVN1.2): located in, IDA PMID:8916043

cuticle development (biological process, GO:0042335)
- Q5XMJ0 (NAD(P)H oxidase (H2O2-forming)): involved in, ISS

cytokine-mediated signaling pathway (biological process, GO:0019221)
- Q5XMJ0: involved in, ISS

flagellated sperm motility (biological process, GO:0030317)
- P15262: involved in, IDA PMID:11940662

response to cAMP (biological process, GO:0051591)
- Q5XMJ0: involved in, ISS
